Gene set: BL7566 (HERC2)
Species: Homo sapiens
Database: Harmonizome dataset NURSA Protein Complexes
Set type: protein complex
Association: protein-protein complex associations by identification of protein in complex recovered using IP-MS
Measurement: protein complex by immuno-precipitation followed by mass spectrometry

Genes (232):
ACACA, ACTC1, ACTG1, ACTG2, AHNAK, AHSA1, AP2B1, API5, ARHGAP1, ARHGEF2, ATP5F1B, ATXN10, B3GLCT, C4B, CACYBP, CAND1, CAPG, CCNB1, CCT2, CCT3, CCT4, CCT5, CCT7, CCT8, CDC42BPA,
CEP170, CEP97, CHD4, CHD8, CKAP5, CLASP1, CLASP2, CNOT1, COPA, COPS6, COPZ1, CSE1L, CSTA, CTNND1, DCD, DDX17, DDX19A, DDX39A, DDX46, DIAPH1, DIAPH3, DIDO1, DNM1L, DNM2, DSP,
DYNC1H1, EBNA1BP2, ECPAS, EEF1A1, EEF1A2, EIF4A1, EIF4A2, EIF4A3, EIF4G1, ELOC, EPPK1, EPRS1, ETFDH, EXOSC4, FAF1, FAM91A1, FANCI, FASN, FEN1, FHL3, FLYWCH2, GAPVD1, GATAD2A, GATAD2B, GCN1,
GTF2I, GTPBP4, H2AC7, HCFC1, HDLBP, HELLS, HERC2, HLTF, HMOX1, HNRNPK, HNRNPU, HRNR, HSP90AA1, HSP90AB1, HSPA1B, HSPA1L, HSPA2, HSPA5, HSPA6, HSPA8, HSPB1, HSPD1, HUWE1, IGFBP3, ILF3,
IPO4, IPO5, IPO7, IPO8, IQGAP1, KDM5C, KIF23, KIF2C, KIFC1, KPNA1, KPNB1, LMNA, MAD1L1, MAGED2, MAP2K1, MAP2K2, MATR3, MLH1, MOB1A, MSH6, MTA2, MTA3, MYH11, MYH9, NACA,
NAP1L4, NCAPD3, NCAPH, NDRG1, NELFB, NIBAN2, NOLC1, NPM1, NUCLEOLIN, NUDC, NUMA1, NUP93, ORC6, OXSR1, PARP1, PCBP1, PCBP2, PCBP3, PDCD6IP, PFKP, PHGDH, PLIN3, PNO1, PTBP1, PUF60,
PYCR3, RACGAP1, RAD51AP1, RAVER1, RFC1, RFC3, RFC4, RGPD3, RIF1, RPA1, RPA2, RPL13, RPL14, RPL21, RPL24, RPL31, RPL7, RPL8, RPLP0, RPLP2, RPRD2, RPS14, RPS27A, RRM2, RUVBL1,
RUVBL2, RXRB, SEC23IP, SEPTIN2, SEPTIN9, SMARCA4, SMARCAD1, SMARCC2, SMC3, SMC4, SNRNP200, SNRPA, SRGAP1, SRGAP2, ST3GAL5, STAT3, STAT5B, TANC2, TANK, TARDBP, TBK1, TGIF2, TLN1, TNPO3, TOP2A,
TPR, TPX2, TRIM25, TRIM28, TRIO, TRIP13, TTK, TUBA1C, TUBA3E, TUBB, TUBB2A, TUBB4B, TUBB6, U2AF1, U2SURP, UBA52, UBE2K, UBE2M, UBE2S, VAT1, VCL, VIM, WAC, WNK1, WRNIP1,
XPO1, XRCC6, YRDC, YWHAE, YWHAG, YWHAZ, ZNRD2
